positive regulation of ER to Golgi vesicle-mediated transport
Macaca mulatta, Gene Ontology annotations

Any process that activates or increases the frequency, rate or extent of ER to Golgi vesicle-mediated transport.

Identifier: GO:1902953
Synonyms: positive regulation of endoplasmic reticulum to Golgi transport; positive regulation of endoplasmic reticulum to Golgi vesicle-mediated transport; positive regulation of ER to Golgi transport; positive regulation of rough endoplasmic reticulum to cis-Golgi transport; positive regulation of rough endoplasmic reticulum to cis-Golgi vesicle-mediated transport; positive regulation of rough ER to cis-Golgi transport
Parent terms: is a positive regulation of intracellular transport; is a regulation of ER to Golgi vesicle-mediated transport
Regulates: positively regulates endoplasmic reticulum to Golgi vesicle-mediated transport
Aspect: biological process
Evidence codes: IEA electronic annotation

Genes annotated directly (3):
- SORL1 (sortilin related receptor 1): involved in, IEA
- STX18 (syntaxin 18): involved in, IEA
- TBC1D20 (TBC1 domain family member 20): involved in, IEA
